microRNA set: CNKSR2
Species: Homo sapiens
Database: miEAA, miRTarBase mature

microRNAs (20):
- hsa-miR-5580-3p
- hsa-miR-140-5p
- hsa-miR-6718-5p
- hsa-miR-5681b
- hsa-miR-4666a-3p
- hsa-let-7b-3p
- hsa-let-7a-3p
- hsa-miR-203b-5p
- hsa-miR-2681-5p
- hsa-let-7f-1-3p
- hsa-miR-758-3p
- hsa-miR-6847-3p
- hsa-miR-7973
- hsa-miR-4662a-3p
- hsa-miR-8063
- hsa-miR-4460
- hsa-miR-98-3p
- hsa-miR-300
- hsa-miR-6808-3p
- hsa-miR-381-3p
